Organism: Homo sapiens
Source: Probes & Drugs

Targets (6):
- RAB9A (RAB9A, member RAS oncogene family): biochemical pActivity 5.2
- MAPT (microtubule associated protein tau): biochemical pActivity 5.0
- EGFR (epidermal growth factor receptor): biochemical pActivity 4.7
- MAPK1 (mitogen-activated protein kinase 1): biochemical pActivity 4.92
- SMN1 (survival of motor neuron 1, telomeric): biochemical pActivity 4.45
- L3MBTL1 (L3MBTL histone methyl-lysine binding protein 1): biochemical pActivity 5.05

Compound: Disperse Red 9
